Organism: Homo sapiens
Source: Harmonizome dataset Pathway Commons Protein-Protein Interactions
Set type: interacting protein
Association: protein-protein associations from low-throughput or high-throughput protein-protein interaction data
Measurement: association by data aggregation

Genes (53):
- KREMEN1 (kringle containing transmembrane protein 1)
- POLR2C (RNA polymerase II subunit C)
- SFRP4 (secreted frizzled related protein 4)
- CTNNB1 (catenin beta 1)
- GNB4 (G protein subunit beta 4)
- DKK4 (dickkopf Wnt signaling pathway inhibitor 4)
- GNG2 (G protein subunit gamma 2)
- TMED5 (transmembrane p24 trafficking protein 5)
- CSNK1G2 (casein kinase 1 gamma 2)
- KREMEN2 (kringle containing transmembrane protein 2)
- SFRP1 (secreted frizzled related protein 1)
- FZD9 (frizzled class receptor 9)
- DVL2 (dishevelled segment polarity protein 2)
- ARRB2 (arrestin beta 2)
- GNB3 (G protein subunit beta 3)
- GNG4 (G protein subunit gamma 4)
- FRZB (frizzled related protein)
- DVL1 (dishevelled segment polarity protein 1)
- GNG5 (G protein subunit gamma 5)
- GNG10 (G protein subunit gamma 10)
- ARRB1 (arrestin beta 1)
- SFRP5 (secreted frizzled related protein 5)
- GNA14 (G protein subunit alpha 14)
- TAB2 (TGF-beta activated kinase 1 (MAP3K7) binding protein 2)
- LRP6 (LDL receptor related protein 6)
- SOST (sclerostin)
- GNG3 (G protein subunit gamma 3)
- LRP5 (LDL receptor related protein 5)
- GNG8 (G protein subunit gamma 8)
- SFRP2 (secreted frizzled related protein 2)
- WNT3A (Wnt family member 3A)
- DKK1 (dickkopf Wnt signaling pathway inhibitor 1)
- GNA11 (G protein subunit alpha 11)
- ROR2 (ROR family WNT receptor 2)
- MAP3K7 (mitogen-activated protein kinase kinase kinase 7)
- TAB1 (TGF-beta activated kinase 1 (MAP3K7) binding protein 1)
- FZD8 (frizzled class receptor 8)
- WIF1 (Wnt inhibitory factor 1)
- GNB2 (G protein subunit beta 2)
- GNG13 (G protein subunit gamma 13)
- DKK2 (dickkopf Wnt signaling pathway inhibitor 2)
- RYK (receptor like tyrosine kinase)
- CER1 (cerberus 1, DAN family BMP antagonist)
- GNG12 (G protein subunit gamma 12)
- DACT1 (dishevelled binding antagonist of beta catenin 1)
- GNAQ (G protein subunit alpha q)
- SAG (S-antigen visual arrestin)
- PORCN (porcupine O-acyltransferase)
- GNA15 (G protein subunit alpha 15)
- ARR3 (arrestin 3)
- DVL3 (dishevelled segment polarity protein 3)
- GNB1 (G protein subunit beta 1)
- GNG7 (G protein subunit gamma 7)

Gene list: WNT1
wingless-type MMTV integration site family, member 1. The WNT gene family consists of structurally related genes which encode secreted signaling proteins. These proteins have been implicated in oncogenesis and in several developmental processes, including regulation of cell fate and patterning during embryogenesis. This gene is a member of the WNT gene family. It is very conserved in evolution, and the protein encoded by this gene is known to be 98% identical to the mouse Wnt1 protein at the amino acid level. The studies in mouse indicate that the Wnt1 protein functions in the induction of the mesencephalon and cerebellum. This gene was originally considered as a candidate gene for Joubert syndrome, an autosomal recessive disorder with cerebellar hypoplasia as a leading feature. However, further studies suggested that the gene mutations might not have a significant role in Joubert syndrome. This gene is clustered with another family member, WNT10B, in the chromosome 12q13 region. [provided by RefSeq, Jul 2008] (NCBI Entrez Gene Database, 7471)
Link: http://www.ncbi.nlm.nih.gov/gene/7471
